# Anterior pituitary gland cells

Organism: Homo sapiens
Source: PanglaoDB
Organ: Brain
Germ layer: Ectoderm

Canonical markers (11):
- PCSK1 (proprotein convertase subtilisin/kexin type 1)
- FSHB (follicle stimulating hormone subunit beta)
- GNRHR (gonadotropin releasing hormone receptor)
- GH1 (growth hormone 1)
- TSHB (thyroid stimulating hormone subunit beta)
- IGSF1 (immunoglobulin superfamily member 1)
- POU1F1 (POU class 1 homeobox 1)
- LHB (luteinizing hormone subunit beta)
- PRL (prolactin)
- POMC (proopiomelanocortin)
- PAX7 (paired box 7)

Other markers (22):
PITX2, RAX, NUCB2, FGF10, GNB3, HEPACAM2, TMEM130, ASB4, MEST, CHGA, SIX6, RCN3, RAB27A, GMPPA, PITX1, CPEB4, NKTR, SEZ6L2, ANGPT1, FYRD1, AGA, NKX2-1
